# entry into host cell by a symbiont-containing vacuole

Organism: Homo sapiens
Source: Gene Ontology annotations
Aspect: biological process
Evidence codes: NAS non-traceable author statement

The invasion by a symbiont of a cell of a host organism, forming a vacuole in which the symbiont resides. The vacuole membrane is formed from lipids and proteins derived from both host and symbiont. Begins when the symbiont attaches on to the host cell membrane which invaginates and deepens as the symbiont enters, and ends when the host cell membrane closes behind the newly-formed vacuole.

Genes annotated directly (1):
- ITGAV (integrin subunit alpha V): involved in, NAS PMID:10570297

Identifier: GO:0085017
Synonyms: symbiont entry into host cell forming a parasitophorous vacuole; symbiont entry into host cell forming a pathogen-containing vacuole
Parent terms: is a symbiont entry into host cell
